Experiment (factor, cell type, genome): MAFK IMR90 HG19
Species: Homo sapiens
Database: ChEA3, ENCODE ChIP-seq library
Content: genes bound by the factor in one ENCODE ChIP-seq experiment

Putative targets (1801):
AARS1, ABCA11P, ABCA15P, ABCA17P, ABCA3, ABCB8, ABCC4, ABCD3, ABCE1, ABCF3, ABCG1, ABCG2, ABHD17B, ABHD2, ABI3BP, ABL1, ABLIM1, ABRAXAS1, ACAD9, ACADVL, ACAT2, ACE, ACER2, ACOT2, ACOT8,
ACTA2, ACTB, ACTG2, ACTR1A, ACTR1B, ACYP2, ADAM9, ADAMTS12, ADAMTS17, ADAT3, ADD3, ADGRF3, ADI1, ADRB2, ADRM1, ADSS1, AEBP2, AFF1, AFG2A, AGA, AGFG1, AGFG2, AGL, AGPAT1, AGTRAP,
AHCYL1, AHI1, AHI1-DT, AHSP, AIFM2, AIMP2, AKNA, AKT1S1, ALAD, ALCAM, ALDH6A1, ALG13, ALG14, ALG2, ALG8, ALKBH3, ALS2, ALX3, AMBP, AMBRA1, AMD1, AMOTL1, ANAPC10, ANKRD1, ANKRD12,
ANKRD40, ANKS1A, ANO6, ANO8, ANXA11, ANXA2, ANXA7, AP1AR, AP1G1, AP1M1, AP2B1, AP3D1, AP3M2, AP3S2, AP4B1, AP5Z1, APBB3, APOBEC3A, APOC1P1, APOL2, APOO, APRT, ARAP2, ARAP3, ARF4,
ARFGAP2, ARFIP2, ARGLU1, ARHGAP19, ARHGAP19-SLIT1, ARHGAP22, ARHGAP31, ARHGEF12, ARHGEF26, ARHGEF26-AS1, ARHGEF9, ARID4A, ARID4B, ARIH2, ARL15, ARL16, ARL2, ARL2-SNX15, ARL5A, ARL5B, ARL6IP1, ARMC5, ARMCX3, ARRDC2, ARRDC3,
ARRDC4, ASAP1, ASB6, ASCC1, ASF1B, ASNSD1, ASPA, ASPM, ASXL2, ATAD2, ATAD2B, ATAD3A, ATF5, ATF6, ATF6B, ATF7IP, ATG4A, ATG4C, ATL3, ATP10D, ATP1A1, ATP5F1B, ATP5F1D, ATP5MC2, ATP5ME,
ATP6V0D1, ATP6V1D, ATP6V1G1, AUP1, AURKAP1, AXIN2, B3GALT2, B4GALNT1, BABAM1, BACE1, BAZ2A, BBS10, BCAS2, BCKDHB, BCL10, BCL2A1, BCL2L11, BCL9, BDKRB2, BDNF, BEND6, BEND7, BEST1, BFSP1, BIRC2,
BIRC6, BLCAP, BLMH, BLOC1S2, BLOC1S3, BMAL1, BMF, BMS1, BNIP1, BNIP3, BPIFA1, BRIP1, BTAF1, BTBD18, BTBD7, BTD, BTN3A1, BTN3A3, BTRC, C1GALT1, C1QB, C1QBP, C1QC, C1QTNF2, C1S,
C2CD5, C3AR1, CALD1, CALHM3, CALHM5, CANX, CARD6, CARD8, CARD8-AS1, CARMN, CASC3, CASKIN2, CASP10, CASP14, CASP4, CASS4, CATSPERG, CAVIN3, CBLL1, CBR1, CBR3, CCDC102B, CCDC12, CCDC122, CCDC138,
CCDC142, CCDC191, CCDC69, CCDC7, CCDC80, CCDC83, CCDC86, CCDC89, CCL2, CCL7, CCL8, CCNB1IP1, CCND1, CCNI, CCSER2, CCT3, CCT8, CD320, CD68, CDC20B, CDC25B, CDC25C, CDC37L1, CDC42BPA, CDC50A,
CDC73, CDCA2, CDH13, CDK15, CDK16, CDKN1B, CDKN2C, CDS2, CDV3, CEBPZ, CENPF, CENPL, CEP120, CEP135, CEP152, CEP170, CEP20, CEP70, CEP78, CEP95, CES1P2, CFAP43, CFH, CFLAR, CH25H,
CHAC1, CHD1L, CHD4, CHGA, CHIC2, CHM, CHMP1B, CHMP3, CHMP4A, CHRNA1, CHST7, CIAO2A, CIBAR1, CIBAR1-DT, CIDEB, CIMAP1C, CIRBP-AS1, CISD1, CISD2, CIT, CKAP2, CLCC1, CLCF1, CLCN3, CLDN12,
CLDN22, CLEC2B, CLEC7A, CLINT1, CLK1, CLTC, CLU, CNBP, CNOT10, CNOT12, CNOT3, COG3, COG8, COL12A1, COL5A2, COPZ1, COQ7, COX16, COX8A, CPA4, CPEB2, CRABP2, CRADD, CREBZF, CRTC2,
CRYAA, CRYAB, CRYBA2, CRYBB2P1, CRYGS, CRYM, CSDC2, CSF1, CSHL1, CSNK1A1, CSNK1G3, CSTF3, CTBP2, CTH, CUTA, CWC22, CWC25, CXCL8, CXXC1P1, CYB561A3, CYCS, CYLD, CYP20A1, CYP27C1, CYP46A1,
DAAM2, DAB2, DACT3, DAD1, DAP3, DARS2, DBF4B, DBP, DCAF1, DCAF11, DCLRE1B, DCN, DCP1A, DDIT4, DDX18, DDX19A, DDX21, DDX27, DDX39A, DDX41, DDX5, DDX60, DEAF1, DECR1, DEK,
DENND2D, DENND4C, DGCR5, DGCR6L, DGUOK, DHFR2, DHX38, DHX8, DISP1, DKC1, DKK1, DLEU1, DLEU2, DLG4, DLGAP1-AS1, DMAC2, DNAI1, DNAI3, DNAJB12, DNAJB13, DNAJB2, DNAJC2, DNAJC25, DNAJC25-GNG10, DNAJC7,
DNASE2B, DNM3OS, DOCK4, DOCK7, DOHH, DOK4, DOLPP1, DPH3, DPRXP4, DPY19L3, DPYD, DSE, DST, DTL, DUSP11, DUSP23, DUSP6, DYNLRB1, DYNLRB2, DYNLT4, E2F4, E2F6, EAF2, EAPP, EARS2,
EBLN3P, ECH1, ECHDC1, ECPAS, EDC4, EDEM2, EDEM3, EEA1, EEF1G, EEF2, EEF2K, EEIG2, EFNB1, EFS, EHD4, EID2B, EIF2A, EIF2AK3, EIF2B3, EIF2B5, EIF2S1, EIF3A, EIF3F, EIF4A3, EIF4B,
EIF5A2, ELAC1, ELL, ELOVL1, ELP2, EMC4, EMC9, EME1, EMG1, EML3, EMP1, ENSA, ENTPD7, EPB41L2, EPB41L4A-AS1, EPRS1, EPS15L1, EPSTI1, ERCC1, ERCC4, ERCC5, ERCC6, ERMN, ESCO1, ESPL1,
ETV1, ETV5, EVI5L, EWSR1, EXO1, EXOC4, EXOC8, EXOSC1, F2RL2, FAF2, FAM110A, FAM114A2, FAM120AOS, FAM13B, FAM167A, FAM168B, FAM171A2, FAM204A, FANCC, FANCG, FANCI, FAP, FAS-AS1, FASTKD5, FBXL17,
FBXL4, FBXO16, FBXO3, FBXO4, FBXO40, FBXO9, FECH, FEM1A, FEM1C, FEN1, FGF5, FGL2, FHIP1A, FHIP1B, FHIP2A, FKBP5, FLCN, FLVCR1, FLVCR1-DT, FMN1, FMO1, FMO4, FN1, FNDC3B, FNTA,
FOXD1, FOXL1, FOXN2, FOXP4, FRG1, FRS3, FRY, FSBP, FTSJ1, FTSJ3, FUCA2, FYN, FZD1, G3BP1, G3BP2, GABARAPL1, GABPB2, GABRR2, GABRR3, GADD45A, GAPDH, GAR1, GARIN2, GARIN5A, GART,
GATB, GBP1, GBP6, GCC2, GCLM, GCNT1, GDI2, GDPD1, GDPD4, GFER, GFM2, GGA2, GGCT, GGPS1, GGT7, GH1, GH2, GHITM, GINS3, GJA1, GKN1, GLA, GLCCI1, GLIPR1, GLIPR1L1,
GLIPR1L2, GLO1, GLRX, GLS, GM2A, GMPR2, GNA12, GNAL, GNAS-AS1, GNE, GNG11, GNG5, GNPDA1, GNPNAT1, GOLGA1, GOLGA2, GOLGB1, GOLPH3L, GOLT1B, GOPC, GOT1, GPALPP1, GPCPD1, GPER1, GPHN,
GPN1, GPN3, GPR135, GPR137C, GPR141, GPR176, GPR25, GPR39, GPRASP3, GPX8, GRB2, GSR, GSTA1, GSTA2, GSTA4, GSTP1, GTF2A1, GTF2F2, GTPBP1, GTPBP10, GTPBP3, GXYLT2, GYG1, GYPC, H1-1,
H2AC20, H2AC21, H2AC8, H2AZ2, H2BC10, H2BC21, H2BC3, H2BC5, H2BC6, H2BC8, H2BC9, H3C10, H3C2, H3C3, H4C1, H4C16, H4C4, H4C8, HACD4, HACL1, HAO2, HCG25, HEATR5A, HECTD3, HELB,
HEMK2, HEPN1, HERC1, HEYL, HGS, HINT2, HIRIP3, HK2, HLA-DRB6, HLA-E, HMBOX1, HMGCR, HMGN2P46, HMMR, HMOX1, HNMT, HNRNPC, HNRNPD, HNRNPH1, HNRNPH2, HNRNPLL, HNRNPR, HOMER1, HP1BP3, HPS4,
HRH1, HSD17B12, HSP90AB1, HTATIP2, HTR1D, HTR2A, HTRA2, HYAL3, IARS1, IBA57, ID2, IDE, IDH1, IFI16, IFI6, IFIT1, IFIT2, IFIT3, IFNAR1, IFNGR2, IFRD1, IFT56, IFT74, IFT88, IGF1,
IGFALS, IKBKE, IKBKG, IL10, IL12A, IL22, IL31RA, IL32, IL5, IL6, IL7R, ILF3, IMMT, INCENP, INHBA, INMT, INMT-MINDY4, INO80, INO80B, INO80B-WBP1, INO80E, INSIG2, INTS3, INTS4, INTS7,
INTS9, IQCB1, ISCA1, ISG20, ISL2, ISOC2, IST1, ITGA3, ITGB2, ITIH4, JAG1, JARID2, JKAMP, JMY, JOSD2, KAT6A, KATNB1, KBTBD7, KCNA1, KCNAB3, KCNF1, KCNJ13, KCNMB2, KCTD11, KCTD16,
KCTD9, KDM6A, KDM8, KEL, KHDC4, KHDRBS1, KHSRP, KIAA0319L, KIAA0513, KIAA0825, KIF18A, KIF20B, KIZ, KLF12, KLF6, KLHL15, KLHL2, KLHL24, KLHL28, KLRD1, KPNA4, KRT10, KRT10-AS1, KRT6C, KRTAP22-1,
KRTAP4-2, KRTAP4-6, KRTCAP2, KY, LACC1, LAMA4, LAMTOR5, LAPTM4A, LARP4, LBR, LCA5, LCLAT1, LCMT1, LDHA, LENG1, LGALS1, LIMS1, LIN52, LIN54, LINC-PINT, LINC00102, LINC00114, LINC00265, LINC00410, LINC00547,
LIX1L, LLPH, LMBR1, LMCD1, LMNA, LMO4, LMOD1, LMTK2, LNP1, LOX, LPAR6, LPP, LPP-AS2, LRCH3, LRP12, LRP1B, LRRC28, LRRC47, LRRC4C, LRRC8B, LRRFIP2, LRRK2, LRRTM2, LRTOMT, LSM6,
LTB4R, LTN1, LUC7L, LUC7L2, LUZP1, LUZP2, LY6K, LY96, LYPLA1, LYRM2, LYRM7, MAD1L1, MAGEH1, MAGI2-AS3, MALAT1, MANEA, MAP1LC3B2, MAP2K3, MAP2K4, MAP2K6, MAP3K3, MAP4K3, MAPK13, MAPK1IP1L, MAPKBP1,
MAPRE3, MARCHF4, MARK3, MARS2, MATR3, MBD1, MCM2, MCMBP, MDC1, ME1, MED27, MED8, MEGF9, MEOX1, MEPCE, MESTIT1, METTL13, METTL15, METTL25B, METTL3, MEX3B, MFAP1, MFAP2, MFAP3, MFSD12,
MGAT4C, MGST3, MIA2, MIDN, MIEN1, MIIP, MIMS1, MINDY1, MINDY2, MIPEP, MIR106A, MIR106B, MIR1277, MIR1288, MIR1296, MIR1298, MIR1468, MIR148B, MIR155, MIR181A2HG, MIR18B, MIR199A2, MIR19B2, MIR20B, MIR21,
MIR2110, MIR2117, MIR23C, MIR25, MIR298, MIR29A, MIR30C1, MIR3175, MIR3187, MIR31HG, MIR3620, MIR3661, MIR3666, MIR3678, MIR374A, MIR3973, MIR3978, MIR4253, MIR4268, MIR4271, MIR4282, MIR4435-1, MIR4435-2, MIR4518, MIR4522,
MIR4657, MIR4710, MIR4727, MIR4738, MIR4754, MIR4798, MIR4799, MIR486-1, MIR545, MIR548AJ2, MIR548AL, MIR548Q, MIR570, MIR573, MIR583, MIR611, MIR639, MIR93, MIS18A, MKLN1, MLKL, MMP13, MMP14, MMP9, MOB1A,
MON1B, MPND, MPV17L2, MR1, MRPL17, MRPL24, MRPL27, MRPL32, MRPL35, MRPL4, MRPL47, MRPL52, MRPL53, MRPS21, MRPS23, MSANTD4, MSN, MT1E, MT1X, MTAP, MTF2, MTFR2, MTHFS, MTPAP, MVB12A,
MVD, MXD1, MXD4, MXRA8, MYH9, MYL6, MYOM3, MYPOP, MZT2A, NAA80, NABP1, NABP2, NACA, NACC1, NAP1L1, NBEAL1, NCAN, NCDN, NCK1, NCKAP1, NCLN, NDUFA11, NDUFA6, NDUFAB1, NDUFB11,
NDUFB5, NDUFB9, NDUFS5, NECTIN2, NEDD8, NEDD8-MDP1, NF2, NFATC2IP, NFE2L1, NFIA, NFKBIB, NFRKB, NGDN, NGLY1, NIBAN2, NIP7, NKIRAS2, NLRP1, NMI, NMRAL2P, NOA1, NOD1, NOL3, NOL6, NOLC1,
NPC1, NPHP3, NPHP3-ACAD11, NPHP3-AS1, NPLOC4, NQO1, NR1D1, NR2F2, NR3C2, NRARP, NRDC, NSA2, NSMCE3, NSUN3, NT5E, NUBP1, NUDCD2, NUDT15, NUDT6, NUF2, NUFIP1, NUFIP2, NUMA1, NUMBL, NUP107,
NUP160, NUP42, NUP43, NUP54, NUPR1, NUS1, NUSAP1, NWD1, NXPE3, NYX, OCIAD1, OGN, OGT, OIP5, OLMALINC, OPA3, OR10X1, OR1J1, OR2F2, OR4K17, OR4K2, OR4X1, OR51B2, OR51E2, OR5K3,
OR8B3, OR8B4, OR8G2P, ORC2, ORC3, ORMDL1, OSBP, OSBPL10, OSGIN1, OSR1, OSR2, OSTC, OSTF1, OTUD6B, OXNAD1, OXSM, OXTR, P2RY1, P3H1, P3H3, P3H4, P4HB, PABIR3, PAFAH1B1, PALM2AKAP2,
PAM, PAN3-AS1, PANX1, PANX2, PAPOLA, PARN, PARP1, PART1, PC, PCBP1-AS1, PCBP2, PCDH18, PCDHGC5, PCF11, PCNA, PCNP, PCNT, PCYOX1L, PCYT1A, PDC, PDCD1LG2, PDCD4, PDE4D, PDIA4, PDK1,
PDXK, PDZRN3, PES1, PEX13, PEX5, PEX6, PFKM, PFN1, PGD, PGK1, PHB2, PHKG2, PHLDA1, PHOSPHO2, PI4K2A, PIGO, PIK3C3, PIKFYVE, PIN1, PIP4P1, PIP4P2, PIPOX, PIR, PJA2, PKNOX1,
PLA2G15, PLA2G6, PLAA, PLAC8, PLEKHA8P1, PLEKHG1, PLEKHG4, PLEKHG5, PLEKHH3, PLN, PLSCR3, PLXNA2, PM20D1, PMFBP1, PMM1, PMPCB, PMS1, PMS2, PMVK, POC5, POFUT1, POLA2, POLB, POLE3, POLR1F,
POLR2A, POLR2J4, POLR3B, POLR3C, POLR3E, POLR3H, POLRMT, POP5, PPARD, PPCDC, PPIG, PPIL1, PPP1R15A, PPP1R21, PPP1R3C, PRDM4, PRDX5, PRECSIT, PRICKLE2, PRKAB1, PRKACB, PRKAG1, PRKAR1A, PRKG1, PRMT1,
PRMT5, PRPF19, PRR11, PRUNE1, PSAP, PSMA2, PSMA3, PSMA3-AS1, PSMA4, PSMA6, PSMA7, PSMB1, PSMB10, PSMB4, PSMB5, PSMB6, PSMC1, PSMC2, PSMC5, PSMD1, PSMD10, PSMD11, PSMD12, PSMD14, PSMD3,
PSMD4, PSMD6, PSMD7, PTGES3, PTMA, PTPN9, PTPRQ, PTRH2, PTX3, PUM3, PURB, PWP2, PXDC1, PXDNL, PYGL, PYROXD2, PYY2, QPCTL, QTMAN, QTRT2, R3HDM1, RAB27B, RAB30, RAB39B, RAB40C,
RAB5B, RAB6A, RABEPK, RABGGTB, RAD23B, RAE1, RAF1, RALB, RALGDS, RANBP2, RAP2C, RAPGEF6, RAPH1, RARS2, RASAL3, RBCK1, RBFOX2, RBM10, RBM27, RBM41, RBM8A, RBMS3, RBMX2, RBMXL3, RCHY1,
RCOR1, RECQL, REPS1, RETREG2, RETREG3, REXO4, RFK, RFLNA, RFWD3, RFX2, RFX3, RGMB, RGS2, RGS5, RHBDD3, RHCG, RHEB, RHOA, RHOQ, RIC8A, RIN1, RIN2, RND1, RNF113B, RNF115,
RNF5P1, RNF7, RNMT, RNU4ATAC, ROM1, RP1, RPA2, RPL24, RPL27, RPL7, RPLP0, RPP14, RPS15A, RPS26, RPS27L, RPS4X, RPS5, RPS6KC1, RPS8, RRAS, RRP1, RRP36, RSL1D1, RSRC1, RTCA,
RTN4RL2, RUFY3, RUMY2, RUNX1, RWDD1, RWDD3, SBF2, SCAF11, SCAI, SCAMP4, SCAND1, SCAND3, SCARNA20, SCARNA3, SCARNA9, SCD, SCGB2A1, SCML1, SCN1A, SCN9A, SCOC, SDCCAG8, SEC14L1, SEC22B, SEC23A,
SEC24C, SEC24D, SEC61B, SEC61G, SELENOI, SELENOK, SELENOP, SEM1, SEMA6C, SENP1, SENP7, SEPHS2, SEPSECS, SEPTIN7P9, SERP1, SERPINB8, SET, SETX, SEZ6, SF3B1, SF3B5, SFR1, SGK2, SGMS2, SH2D2A,
SH3RF2, SHISAL1, SHLD2, SIDT2, SIGLEC9, SIKE1, SIRT2, SKA1, SKA2, SKAP2, SLC10A7, SLC11A2, SLC1A3, SLC22A17, SLC25A26, SLC25A28, SLC25A45, SLC2A3, SLC30A4, SLC30A5, SLC30A7, SLC33A1, SLC35A4, SLC35E4, SLC35F5,
SLC38A6, SLC38A9, SLC39A6, SLC43A1, SLC5A12, SLC7A11, SLC7A5P2, SLC9A1, SLC9B1, SLC9C2, SLF1, SLFN5, SLTM, SMAD1, SMAD5-AS1, SMARCAD1, SMARCAL1, SMO, SMR3B, SNAI3-AS1, SNAPC5, SND1, SNHG20, SNHG4, SNHG7,
SNORA50C, SNORA70B, SNORA71A, SNORD104, SNORD105, SNORD11, SNORD114-27, SNORD12, SNORD12B, SNORD12C, SNORD19B, SNORD24, SNORD44, SNORD61, SNORD71, SNORD78, SNORD79, SNORD93, SNRPA1, SNRPD2, SNTB2, SNU13, SNX13, SNX18, SNX24,
SOCS4, SOD1, SON, SP1, SP140L, SPAG5, SPAG5-AS1, SPATA2, SPATA24, SPATA41, SPG11, SPG21, SPIN2B, SPRY1, SPTA1, SPTY2D1, SRP68, SRPK1, SRPX2, SRRD, SRRM1, SRRM2, SRSF2, SRSF7, SRSF8,
SRXN1, SS18L1, SS18L2, SSBP1, ST7-AS1, ST7-OT4, STAG1, STAM, STAT1, STAT2, STC2, STIL, STX4, STX7, STYK1, STYX, SUFU, SUGT1P1, SULT1A2, SUPT16H, SUPT3H, SWI5, SYAP1, SYNCRIP, SYNGR4,
SYNRG, SYT2, SYTL1, SZT2, TAF10, TAF11, TAF1A, TAF5, TAF7, TANGO6, TASOR2, TATDN1, TBC1D12, TBC1D17, TBC1D20, TBK1, TBL1X, TBX2, TBX3, TCEANC2, TCF12, TCN2, TCTA, TCTN2, TDG,
TDRD3, TECR, TEFM, TENM2, TENT5A, TENT5C, TESK2, TEX10, TEX19, TEX21P, TFAM, TFAP4, TFG, TFPI2, THAP12, THAP6, THAP8, THOC1, THUMPD3, TIMM10B, TINF2, TLN2, TLR6, TLX2, TM2D2,
TM4SF1, TMCO4, TMED4, TMEFF2, TMEM106B, TMEM138, TMEM143, TMEM156, TMEM168, TMEM187, TMEM192, TMEM212, TMEM37, TMEM39A, TMEM41B, TMEM59, TMEM80, TMEM87A, TMPRSS12, TMPRSS9, TMSB4X, TMT1A, TMX3, TNFRSF21, TNFSF9,
TNKS2, TNPO1, TNRC6A, TNS3, TOGARAM1, TOMM5, TOMM70, TOR1AIP1, TPCN2, TPST1, TPT1, TRAFD1, TRAM1L1, TRAPPC6A, TRERF1, TREX1, TRIB1, TRIM11, TRIM16L, TRIM32, TRIM38, TRIM44, TRIM46, TRIM47, TRIM5,
TRIM55, TRIM67, TRIP6, TRMT1, TRMT112, TRMT5, TRPM7, TSC22D4, TSLIG3B, TSPYL1, TSPYL2, TSR2, TTC29, TTC31, TTC9C, TTR, TUBA1C, TUBA4B, TUBB3, TUBG1, TUFM, TVP23B, TWF1, TXLNG, TXN,
TXNDC11, TXNDC12, TXNDC16, TXNDC5, TXNDC9, TXNIP, TXNL4A, TYK2, U2AF2, U2SURP, UACA, UBAC2, UBAC2-AS1, UBALD2, UBAP1, UBC, UBE2A, UBE2D3, UBE2E1, UBE2E3, UBE2MP1, UBE2Q2P1, UBE2Z, UBFD1, UBOX5,
UBP1, UBQLN1, UBXN7, UCHL1, UCHL3, UFM1, UGDH, UNC79, UNK, UOX, URM1, UROD, USF3, USO1, USP14, USP51, USP54, USPL1, UTP25, UTP3, UTRN, UTS2B, VAMP1, VAT1L, VBP1,
VCAN, VCP, VIM, VIT, VLDLR, VMAC, VMP1, VPS26C, VPS39, VPS4A, VPS53, VSIG1, VTA1, VTRNA1-2, VWA5A, WARS2, WASHC4, WBP1, WBP4, WDFY1, WDFY3-AS2, WDHD1, WDR38, WDR7, WDR75,
WDR76, WDR81, WDR83OS, WDR89, WHAMM, WNK1, WRAP73, WSB1, WWOX, WWP2, XIST, XK, XPO1, XPO4, XPOT, XRN2, YBEY, YIF1A, YIPF5, YKT6, YPEL5, YTHDC2, YY1AP1, ZBED5, ZBTB32,
ZBTB4, ZBTB8A, ZC2HC1C, ZC3H11A, ZC3H6, ZCCHC2, ZCCHC8, ZCWPW1, ZDHHC16, ZFAND2A, ZFAND5, ZFP2, ZKSCAN2, ZMYM6, ZNF106, ZNF141, ZNF143, ZNF155, ZNF213, ZNF217, ZNF221, ZNF225, ZNF226, ZNF234, ZNF256,
ZNF260, ZNF277, ZNF281, ZNF3, ZNF335, ZNF33B, ZNF350, ZNF354B, ZNF362, ZNF37A, ZNF383, ZNF407, ZNF410, ZNF414, ZNF44, ZNF443, ZNF445, ZNF45, ZNF474, ZNF484, ZNF502, ZNF503, ZNF503-AS2, ZNF516, ZNF518A,
ZNF532, ZNF543, ZNF563, ZNF575, ZNF586, ZNF589, ZNF616, ZNF646, ZNF668, ZNF678, ZNF711, ZNF713, ZNF770, ZNF772, ZNF789, ZNF843, ZNF860, ZNF862, ZNF93, ZNFX1, ZRANB3, ZSCAN2, ZSWIM3, ZSWIM8, ZW10,
ZXDB
